Organism: Mus musculus
Source: Rat Genome Database disease ontology annotations
Evidence codes: IDA direct assay; IMP mutant phenotype; ISO sequence orthology

Genes annotated directly (58):
- Hnmt (histamine N-methyltransferase): severity, ISO PMID:16330002; ISO PMID:21131122
- Hif1a (hypoxia inducible factor 1, alpha subunit): exacerbates, ISO PMID:30052311
- Msi1 (musashi RNA-binding protein 1): ISO PMID:15250238
- Meis2 (Meis homeobox 2): ISO PMID:12161747
- Icam1 (intercellular adhesion molecule 1): ISO PMID:18692933
- Aif1 (allograft inflammatory factor 1): ISO PMID:10683518; ISO PMID:19053043
- Igf2 (insulin-like growth factor 2): ISO PMID:7770004
- Mgp (matrix Gla protein): ISO PMID:23251410
- Mir223 (microRNA 223): ISO PMID:31342956
- Parg (poly (ADP-ribose) glycohydrolase): ISO PMID:12834903
- Becn1 (beclin 1, autophagy related): ISO PMID:22227058
- Cybb (cytochrome b-245, beta polypeptide): ISO from CTD PMID:19417757
- Il2 (interleukin 2): ISO PMID:19895873
- Rbfox3 (RNA binding protein, fox-1 homolog (C. elegans) 3): ISO PMID:12161747
- Pbx1 (pre B cell leukemia homeobox 1): ISO PMID:12161747
- Mdk (midkine): ISO PMID:15450683
- Adnp (activity-dependent neuroprotective protein): ISO PMID:11935065
- Ctsb (cathepsin B): ISO PMID:19941836
- Il1b (interleukin 1 beta): ISO PMID:17678971
- Htr2b (5-hydroxytryptamine (serotonin) receptor 2B): ISO PMID:23251410
- Aldh2 (aldehyde dehydrogenase 2, mitochondrial): susceptibility, ISO PMID:17388993
- Nes (nestin): ISO PMID:16321245
- Ece1 (endothelin converting enzyme 1): IDA PMID:15485550
- Cacna2d1 (calcium channel, voltage-dependent, alpha2/delta subunit 1): ISO PMID:23251410
- Adk (adenosine kinase): IMP PMID:16685255; ISO PMID:9731623
- Tbxas1 (thromboxane A synthase 1, platelet): ISO PMID:14650360
- Atp2b2 (ATPase, Ca++ transporting, plasma membrane 2): ISO PMID:23251410
- Cd8a (CD8 subunit alpha): ISO PMID:23251410
- Gzmb (granzyme B): ISO PMID:19895873
- Gpr17 (G protein-coupled receptor 17): ISO from CTD PMID:18974869
- Kcnk6 (potassium inwardly-rectifying channel, subfamily K, member 6): ISO PMID:23251410
- Arrb2 (arrestin, beta 2): ISO PMID:29636059
- Hgf (hepatocyte growth factor): treatment, ISO PMID:16421510
- Cfh (complement component factor h): treatment, ISO PMID:21695352
- Calcrl (calcitonin receptor-like): ISO PMID:23251410
- Sirt1 (sirtuin 1): ISO from CTD PMID:22878646
- Mmp8 (matrix metallopeptidase 8): ISO PMID:23251410
- Vim (vimentin): ISO PMID:18687349
- Cort (cortistatin): ISO PMID:23251410
- Il15 (interleukin 15): ISO PMID:16109314
- Cxcl10 (C-X-C motif chemokine ligand 10): ISO PMID:19895873
- Plat (plasminogen activator, tissue): ISO from CTD PMID:16190367
- Tnf (tumor necrosis factor): ISO PMID:19895873
- Cyp2r1 (cytochrome P450, family 2, subfamily r, polypeptide 1): ISO PMID:36762557
- Adm (adrenomedullin): treatment, ISO PMID:21695352
- H2-Aa (histocompatibility 2, class II antigen A, alpha): ISO PMID:11798899
- Fgf2 (fibroblast growth factor 2): ISO from CTD PMID:17524524
- Mmp14 (matrix metallopeptidase 14 (membrane-inserted)): ISO PMID:23251410
- Scn7a (sodium channel, voltage-gated, type VII, alpha): ISO PMID:23251410
- Dcx (doublecortin): ISO PMID:12161747
- Gpnmb (glycoprotein (transmembrane) nmb): ISO PMID:23251410
- Mmp9 (matrix metallopeptidase 9): ISO PMID:16599837
- Prcp (prolylcarboxypeptidase (angiotensinase C)): ISO PMID:23251410
- Hmgb1 (high mobility group box 1): ISO PMID:19944723
- Alox5ap (arachidonate 5-lipoxygenase activating protein): ISO PMID:18506375
- Adipoq (adiponectin, C1Q and collagen domain containing): ISO PMID:19362080
- Tpcn2 (two pore segment channel 2): ISO PMID:23251410
- Ppp1r1b (protein phosphatase 1, regulatory inhibitor subunit 1B): ISO PMID:12161747

Further genes annotated to more specific terms (262):
A2m Abcc8 Ace Ace2 Acvr1 Acvr2b Adora1 Ager Agt Agxt2 Ahsp Aifm1 Ak1 Alb Alox5 Ang Anxa1 Ap2b1 Apaf1 Apoa5 Apob Apoe App Aqp4 Ar
Arc Atf3 Bad Bax Bcan Bcl2 Bdnf Bhmt Bnip3 Bnip3l Brinp3 C1qtnf6 C3 Calca Camk2a Cartpt Casp3 Casp6 Casp9 Cbs Ccl2 Ccl3 Ccl7 Ccr5 Cd36
Cd86 Cdk5 Cldn5 Creb1 Crh Crp Crtc1 Csf3 Cxcl2 Cxcr2 Cxcr3 Cyp2e1 Dicer1 Dnmt1 Dnmt3a Dynll1 Edn1 Egr1 Egr2 Egr4 Eif2s1 Elane Eng Epcam Ephb2
Ephx2 Epn1 Epo Ercc6 F11 F12 F2 F5 F7 Fadd Fbn1 Fgf21 Folh1 Fos Fshb G6pdx Gabra6 Gap43 Gapdh Gch1 Gdnf Ghrl Ghsr Glul Gp6
Gpx3 Grin1 Grin2a Grin2b Grin3a Grin3b Grn Grpel1 Gsk3b Gsn H19 H2-Eb1 H2-M2 H2-Q1 Hamp Has2 Hba-a1 Hdac2 Hdac4 Hdac5 Hdac9 Hmox1 Hnf1a Hp Hspa4
Hspd1 Htra1 Htra2 Hvcn1 Ifnb1 Igf1 Ikbkb Il10 Il11 Il13 Il18 Il1rn Il22b Il4 Il5 Il6 Il6ra Il6st Ina Inhba Ireb2 Irf4 Irf8 Itga9 Itgam
Junb Kalrn Kcnn4 Lig3 Lipg Lta Ltc4s Mag Map2 Map3k5 Mapk1 Mapk3 Mapt Mir107 Mir132 Mir140 Mir145a Mir19a Mir210 Mir21a Mir29b-1 Mir30a Mir383 Mir494 Mmp2
Mt3 Mthfr Mtor Mtr Myrf Nae1 Nampt Ncam1 Ndufa13 Nefh Nefl Nefm Nfe2l2 Nfkbia Ngf Ngfr Nod2 Nos2 Notch3 Nox1 Npy Nqo1 Nr1h3 Nrg1 Ntrk2
Ogg1 Park7 Parp1 Pawr Pdgfra Pdgfrb Pdx1 Phactr1 Pla2g7 Plau Plaur Pld1 Polb Pon1 Pon2 Prkcg Proc Pros1 Ptgis Ptprz1 Rbp4 Reln Rgma Rpl28 Runx1
S100a5 S100b Serpine1 Serpinf1 Serping1 Serpinh1 Sh2d1a Shh Slc12a2 Slc1a2 Slc2a1 Slc6a1 Slc9a1 Slpi Smo Smox Snap91 Sod1 Sod2 Sos1 Sphk2 Stat3 Tgfb1 Th Thbd
Tlr2 Tlr4 Tnfaip6 Tnfrsf11b Tnfrsf1a Tomm40 Trem1 Tyms Upp1 Vegfa Xdh Xrcc1

Disease: brain infarction
A cerebrovascular disease that is characterized by tissue necrosis located in the brain, resulting from inadequate blood flow through the brain.
Identifier: DOID:3454
Synonyms: anterior cerebral circulation infarction; Anterior Circulation Brain Infarction; brain infarctions; Brain Venous Infarction; brain venous infarctions; posterior circulation brain infarction
Parent terms: is a stroke; is a brain ischemia; is a cerebrovascular disease
Child terms with annotated genes: brain stem infarction (1); cerebral infarction (278)
